# NANOGNB (NANOG neighbor homeobox)

Organism: Homo sapiens
Source: ChEA3 tissue library, adipose
Content: genes co-expressed with the factor in samples of this tissue

Co-expressed genes (300):
RP11-560B16.5, FCF1P3, SUMO2P6, PHOX2A, CTD-2353N24.1, TMPRSS11A, RP11-345J4.3, IPMKP1, CTC-571O20.1, SPACA1, IFNA5, RP11-59H7.1, RP11-422P24.9, POM121L14P, RP1-203P18.1, CCDC74BP1, RPL17P33, CBX3P1, PGBP, CACYBPP1, NPM1P32, MARK3P1, CTC-311G1.1, RP11-514O12.4, RPEP3,
RP11-584P21.4, C19orf48P, RP11-17E4.1, RP11-347C12.3, PRELID3BP4, AC007229.3, RPL7P39, BANF1P3, FTLP1, RP11-270F18.2, RP11-885L14.1, GSTA9P, AC079922.2, PTPN2P1, RP11-346C16.2, RP11-263K19.8, KCNG3, RP11-646I19.1, ARTN, ELOA3BP, RP11-172F4.2, RP4-566D2.1, AC011406.2, DKC1, RPS24P8,
RP11-302B13.5, CAGE1, BTBD17, HSFY1, RPS7P5, RP11-20I23.3, RPL7P52, CTD-2110K23.1, HSF5, YRDCP1, FSD2, NPM1P34, MTND4LP30, RP11-504P24.5, UBE2V1P2, RP11-209A2.1, RPL15P20, RP11-47G11.2, RP11-476C8.2, RP11-249L21.4, RBM43P1, RP11-874G11.1, PGAM1P11, AC138645.2, RP11-468E2.6,
RP11-473O4.1, OSTCP8, RP4-687K1.2, DUTP1, HNRNPA1P73, RP11-20O24.1, MS4A5, RP11-460G11.2, RBM22P4, ADAM21P1, GRK7, GAPDHP76, OXGR1, RP11-182I10.1, RP11-270C12.3, DDX55P1, H3C9P, SMURF2, CA15P1, KRT36, RP11-803B1.2, GLYATL1P1, EIF4A2P4, HSPD1P16, NBPF17P,
CTD-2522E6.4, PPP1R27, AC073551.1, RP11-296P7.4, RP4-633I8.3, KHDC1, PSG10P, RP11-624D20.1, CSKMT, RP11-687F6.4, RP11-11M20.2, RP11-10L12.2, ASIP, TMPRSS11D, RP11-292B8.2, SAPCD2P3, PGAM1P5, LCN1P1, PMS2P11, EIF2S2P5, RP11-618P17.4, RPL21, COX6CP1, GAPDHP68, RANBP1,
RP11-225N10.3, RETN, RP11-564A8.4, RPS2P4, AC068044.1, TMEM45B, ZG16, RP11-390P2.2, KLHL2P1, RP11-298A10.2, MTND1P11, SETP4, RP11-315D13.1, RP13-128O4.3, RP11-80I15.1, RP11-449H3.1, RP11-468O2.1, MRPL37P1, AC008280.3, RPL7P36, HOATZ, LRRC18, TRO, CTD-2192J16.20, GDI2P2,
RP11-378J18.6, ASCL5, ARHGAP42P5, TMEM74, RAD21L1, RP11-570G20.1, RP11-766H1.1, RP11-834C11.12, GNL3LP1, CTC-325H20.7, RP11-384B12.3, NLRP8, ZNF322P1, RAD17P2, RPL23A, NPM1P33, CTD-2207O23.12, RP1-199J3.5, CTD-2550O8.5, EFCAB8, METTL21AP1, INSL3, DUXA, TEX11, RP11-36C20.1,
TMPRSS15, MTND5P14, RP11-357G3.1, BNIP3P40, IFITM9P, RPL15P18, RP11-295B17.6, NIP7P3, MKRN2OS, AC124914.3, RBMX, XXBAC-BPG32J3.22, RWDD4P1, ZSCAN4, RPL23AP23, PGPEP1L, GNAQP1, AC136289.1, SEC13P1, ZNF355P, SAMD11P1, CDCA4P4, TM4SF19-DYNLT2B, EEF1B2P1, NPM1P14,
SLC36A3, USP9YP3, QRSL1P3, GCNT7, GAPDHP72, BLTP3A, HNRNPA1P15, CSNK1A1P1, SLCO5A1, ZNF638, RP4-635A23.3, RP11-95J11.1, PHKA1P1, SAXO1, APOC4, ELAVL4, AL034550.1, CHRNA3, ELOA2, OR51F2, TMEM107, AC009302.2, AC109829.2, EEF1A1P4, RPL23AP57,
DMBT1L1, CDK5R1, RPL17-C18orf32, STARD6, EGLN3P1, CTC-359D24.3, RP11-2I17.1, CH17-8C20.5, RPL7P41, TFR2, FTH1P1, RP11-216L13.17, ABCG5, CYP2W1, GS1-165B14.2, SLC46A2, POM121B, ZNF90P1, SPATA21, PDK3, SPATC1, TAF1D, NOTO, PDSS1P1, DPP9,
AC108925.1, SBK3, GAPDHP61, ADARB2, RP11-146N23.1, RNASEK-C17orf49, NOP58, SCN10A, RP11-290L1.4, AD000671.6, SLC5A10, ACER1, TEX22, NKX2-3, RPL3, RP11-383G6.4, GAPDHP62, GTF2IRD1P1, PRORY, RP11-74D7.1, GDF7, PIPOX, ST18, GPR156, POM121L1P,
RPL13, ATP8A2P2, AMDHD1, ANAPC1P1, RPL12P12, WFDC8, PSG9, BIN2P1, EIF4A2, EEF1A1P2, CTAGE9, RP4-597J3.1, ASB18, HMGB1P8, GP5, PMS2P10, SLC2A3P2, AL645728.1, RP11-420A21.1, SH2D6, RP11-648O15.1, AC006033.22, NUDT10, RPS3P2, RP11-90O23.1
